Organism: Mus musculus
Source: miEAA, GO Annotations indirect mature

microRNAs (7):
mmu-let-7b-5p, mmu-miR-122-5p, mmu-miR-15a-5p, mmu-miR-26a-5p, mmu-miR-27a-3p, mmu-miR-324-3p, mmu-miR-503-5p

microRNA set: regulation of cardiac muscle cell apoptotic process (GO:0010665)
